# elongator holoenzyme complex (GO:0033588)

Organism: Mus musculus
Source: miEAA, GO Annotations indirect mature

microRNAs (7):
mmu-let-7b-5p, mmu-miR-299a-3p, mmu-miR-1953, mmu-miR-3090-3p, mmu-miR-149-5p, mmu-miR-350-3p, mmu-miR-3962
